Organism: Schizosaccharomyces pombe
Source: PomBase single-locus phenotype annotations

Genes whose perturbation gives this phenotype (2):
- grx5 (monothiol glutaredoxin Grx5): grx5-C51S (amino_acid_mutation, Not assayed or wild type, Other) PMID:23615440
- grx4 (CIA machinery monothiol glutaredoxin Grx4): grx4-C172S (amino_acid_mutation, Not assayed or wild type, Other) PMID:25806539

Phenotype: abolished iron ion binding
A molecular function phenotype in which iron ion binding by a gene product does not occur. The affected gene product may be encoded by the mutated gene, or by a different gene.
Identifier: FYPO:0005656
Synonyms: abolished iron binding; iron ion binding abolished
Parent terms: is a binding phenotype
